Golgi cisterna membrane
Schizosaccharomyces pombe, Gene Ontology annotations

The lipid bilayer surrounding any of the thin, flattened compartments that form the central portion of the Golgi complex.

Identifier: GO:0032580
Synonyms: Golgi apparatus cisterna membrane; Golgi stack membrane
Parent terms: is a organelle membrane; part of Golgi cisterna
Child terms with annotated genes: Golgi cis cisterna membrane (1)
Aspect: cellular component
Evidence codes: IBA biological aspect of ancestor; IEA electronic annotation

Genes annotated directly (1):
- pdh1 (protein pdh1): is active in, IBA

Genes annotated directly: located in, IEA (6):
- atg1802 (phosphatidylinositol-3,5-bisphosphate binding protein Atg1802)
- aur1 (inositol phosphorylceramide synthase Aur1)
- erf2 (palmitoyltransferase Erf2)
- gpp74 (VPS74p family protein)
- mug86 (acetate transmembrane transporter)
- pvg3 (galactosylxylosylprotein 3-beta-galactosyltransferase Pvg1)

Further genes annotated to more specific terms (1):
cis4
